Organism: Mus musculus
Source: miEAA, NPInter mature

microRNAs (6):
mmu-miR-194-5p, mmu-miR-29a-3p, mmu-miR-362-3p, mmu-miR-5624-3p, mmu-miR-6540-5p, mmu-miR-875-3p

microRNA set: Cdh11
